# long-chain fatty acid metabolic process

Organism: Danio rerio
Source: Gene Ontology annotations
Aspect: biological process
Evidence codes: IBA biological aspect of ancestor; IEA electronic annotation

The chemical reactions and pathways involving a long-chain fatty acid. A long-chain fatty acid has an aliphatic tail containing 13 to 22 carbons.

Genes annotated directly (1):
- acsl3a (acyl-CoA synthetase long chain family member 3a): involved in, IBA

Genes annotated directly: involved in, IEA (7):
acsl2, acsl3b, acsl4b, acsl5, acsl6, slc27a6, zgc:158482

Further genes annotated to more specific terms (12):
si:dkey-17e16.9, pnpla8, elovl6, acsbg2, alox5a, zgc:152891, adtrp, elovl2, daglb, ephx5, asah2, acsbg1

Identifier: GO:0001676
Synonyms: long-chain fatty acid metabolism
Parent terms: is a fatty acid metabolic process
Child terms with annotated genes: arachidonate metabolic process (6); long-chain fatty acid catabolic process (1); long-chain fatty acid biosynthetic process (5)
